GO term: tonic smooth muscle contraction
Species: Macaca mulatta
Database: Gene Ontology annotations
Description: A process in which force is generated within tonic smooth muscle tissue, resulting in a change in muscle geometry. Force generation involves a chemo-mechanical energy conversion step that is carried out by the actin/myosin complex activity, which generates force through ATP hydrolysis. In the tonic smooth muscle, the muscle contraction occurs without an ordered sarcomeric structure. Tonic smooth muscle contraction occurs as a sustained continuous contraction.
Identifier: GO:0014820
Parent terms: is a smooth muscle contraction
Child terms with annotated genes: artery smooth muscle contraction (3)
Aspect: biological process
Evidence codes: IBA biological aspect of ancestor

Genes annotated directly (1):
- MYLK (myosin light chain kinase): involved in, IBA

Further genes annotated to more specific terms (3):
- EDN1 (endothelin 1)
- EDN2 (endothelin 2)
- EDNRA (endothelin receptor type A)
